# Kidney stone

Organism: Homo sapiens
Source: Human Phenotype Ontology gene annotations

Kidney stones (calculi) are mineral concretions in the renal calyces and pelvis that are found free or attached to the renal papillae.

Genes with this phenotype in their diseases (133):
- ACVR1 (activin A receptor type 1): Fibrodysplasia ossificans progressiva (ORPHA:337, occasional)
- ADAMTSL1 (ADAMTS like 1): Microcephaly-facial dysmorphism-ocular anomalies-multiple congenital anomalies syndrome (ORPHA:521445, frequent)
- AGPAT2 (1-acylglycerol-3-phosphate O-acyltransferase 2): congenital generalized lipodystrophy type 1 (OMIM:608594)
- AGXT (alanine--glyoxylate aminotransferase): Primary hyperoxaluria type 1 (ORPHA:93598, very frequent)
- AIP (AHR interacting HSP90 co-chaperone): ACTH-secreting pituitary adenoma (OMIM:219090)
- ANTXR1 (ANTXR cell adhesion molecule 1): GAPO syndrome (ORPHA:2067, occasional)
- AP2S1 (adaptor related protein complex 2 subunit sigma 1): familial hypocalciuric hypercalcemia 3 (OMIM:600740, occasional)
- APRT (adenine phosphoribosyltransferase): adenine phosphoribosyltransferase deficiency (OMIM:614723, 2/2); Adenine phosphoribosyltransferase deficiency (ORPHA:976, frequent)
- ARMC5 (armadillo repeat containing 5): Cushing syndrome due to bilateral macronodular adrenocortical disease (ORPHA:189427, frequent)
- ARSK (arylsulfatase family member K): mucopolysaccharidosis, type 10 (OMIM:619698, 1/4)
- ATP6V1B1 (ATPase H+ transporting V1 subunit B1): renal tubular acidosis, distal, 2, with progressive sensorineural hearing loss (OMIM:267300, 10/12)
- ATP7B (ATPase copper transporting beta): Wilson disease (ORPHA:905, occasional); Wilson disease (OMIM:277900)
- BAZ1B (bromodomain adjacent to zinc finger domain 1B): Williams syndrome (ORPHA:904, occasional)
- BSCL2 (BSCL2 lipid droplet biogenesis associated, seipin): congenital generalized lipodystrophy type 2 (OMIM:269700)
- BTNL2 (butyrophilin like 2): Sarcoidosis (ORPHA:797, occasional)
- BUD23 (BUD23 rRNA methyltransferase and ribosome maturation factor): Williams syndrome (ORPHA:904, occasional)
- CA2 (carbonic anhydrase 2): Osteopetrosis with renal tubular acidosis (ORPHA:2785, occasional)
- CACNA1D (calcium voltage-gated channel subunit alpha1 D): aldosterone-producing adenoma with seizures and neurological abnormalities (OMIM:615474, 1/2); Primary hyperaldosteronism-seizures-neurological abnormalities syndrome (ORPHA:369929, occasional)
- CAMKMT (calmodulin-lysine N-methyltransferase): 2p21 microdeletion syndrome (ORPHA:163693, very frequent)
- CASR (calcium sensing receptor): autosomal dominant hypocalcemia 1 (OMIM:601198, 4/20); familial hypocalciuric hypercalcemia 1 (OMIM:145980)
- CDC73 (cell division cycle 73): Parathyroid carcinoma (ORPHA:143, frequent); hyperparathyroidism 2 with jaw tumors (OMIM:145001); Hyperparathyroidism-jaw tumor syndrome (ORPHA:99880, frequent)
- CDKN1B (cyclin dependent kinase inhibitor 1B): Multiple endocrine neoplasia type 1 (ORPHA:652, occasional)
- CDKN1C (cyclin dependent kinase inhibitor 1C): Beckwith-Wiedemann syndrome (OMIM:130650)
- CDKN2B (cyclin dependent kinase inhibitor 2B): Multiple endocrine neoplasia type 1 (ORPHA:652, occasional)
- CEACAM3 (CEA cell adhesion molecule 3): Cystic fibrosis (ORPHA:586, very rare)
- CEACAM6 (CEA cell adhesion molecule 6): Cystic fibrosis (ORPHA:586, very rare)
- CFTR (CF transmembrane conductance regulator): Cystic fibrosis (ORPHA:586, very rare)
- CHKA (choline kinase alpha): neurodevelopmental disorder with microcephaly, movement abnormalities, and seizures (OMIM:620023, 1/6)
- CHST14 (carbohydrate sulfotransferase 14): Musculocontractural Ehlers-Danlos syndrome (ORPHA:2953, occasional)
- CLCA4 (chloride channel accessory 4): Cystic fibrosis (ORPHA:586, very rare)
- CLCN5 (Cl-/H+ antiporter 5): Dent disease type 1 (OMIM:300009, 9/28); X-linked recessive hypophosphatemic rickets (OMIM:300554); X-linked nephrolithiasis type I (OMIM:310468)
- CLDN10 (claudin 10): HELIX syndrome (OMIM:617671, 4/13)
- CLDN16 (claudin 16): renal hypomagnesemia 3 (OMIM:248250, 9/32)
- CLDN19 (claudin 19): renal hypomagnesemia 5 with ocular involvement (OMIM:248190, 5/12); Primary hypomagnesemia with hypercalciuria and nephrocalcinosis with severe ocular involvement (ORPHA:2196, very frequent)
- CLDN2 (claudin 2): azoospermia, obstructive, with nephrolithiasis (OMIM:301060, 3/3)
- CLIP2 (CAP-Gly domain containing linker protein 2): Williams syndrome (ORPHA:904, occasional)
- COQ6 (coenzyme Q6, monooxygenase): familial steroid-resistant nephrotic syndrome with sensorineural deafness (OMIM:614650, 1/12)
- CREBBP (CREB binding lysine acetyltransferase): Rubinstein-Taybi syndrome due to 16p13.3 microdeletion (ORPHA:353281, occasional); Rubinstein-Taybi syndrome due to CREBBP mutations (ORPHA:353277, occasional)
- CTH (cystathionine gamma-lyase): Cystathioninuria (ORPHA:212, occasional)
- CTNS (cystinosin, lysosomal cystine transporter): nephropathic cystinosis (OMIM:219800, 2/2)
- CYP24A1 (cytochrome P450 family 24 subfamily A member 1): hypercalcemia, infantile, 1 (OMIM:143880, occasional)
- DCTN4 (dynactin subunit 4): Cystic fibrosis (ORPHA:586, very rare)
- DEPDC5 (DEP domain containing 5, GATOR1 subcomplex subunit): developmental and epileptic encephalopathy 111 (OMIM:620504, 1/1)
- DNAJC30 (DnaJ heat shock protein family (Hsp40) member C30): Williams syndrome (ORPHA:904, occasional)
- DSE (dermatan sulfate epimerase): Musculocontractural Ehlers-Danlos syndrome (ORPHA:2953, occasional)
- EDNRA (endothelin receptor type A): Cystic fibrosis (ORPHA:586, very rare)
- EIF4H (eukaryotic translation initiation factor 4H): Williams syndrome (ORPHA:904, occasional)
- ELN (elastin): Williams syndrome (ORPHA:904, occasional)
- EP300 (EP300 lysine acetyltransferase): Rubinstein-Taybi syndrome due to EP300 haploinsufficiency (ORPHA:353284, occasional)
- FBN1 (fibrillin 1): Stiff skin syndrome (ORPHA:2833, occasional)
- FKBP6 (FKBP prolyl isomerase family member 6 (inactive)): Williams syndrome (ORPHA:904, occasional)
- G6PC1 (glucose-6-phosphatase catalytic subunit 1): glycogen storage disease due to glucose-6-phosphatase deficiency type IA (OMIM:232200)
- GCLC (glutamate-cysteine ligase catalytic subunit): Cystic fibrosis (ORPHA:586, very rare)
- GCM2 (GCM transcription factor 2): hyperparathyroidism 4 (OMIM:617343, 4/19)
- GeneID:105259599: Beckwith-Wiedemann syndrome (OMIM:130650)
- GINS3 (GINS complex subunit 3): Meier-Gorlin syndrome 9 (OMIM:621512, 1/6)
- GNA11 (G protein subunit alpha 11): familial hypocalciuric hypercalcemia 2 (OMIM:145981, occasional)
- GNAS (GNAS complex locus): Cushing syndrome due to bilateral macronodular adrenocortical disease (ORPHA:189427, frequent)
- GRHPR (glyoxylate and hydroxypyruvate reductase): Primary hyperoxaluria type 2 (ORPHA:93599, very frequent)
- GSTM3 (glutathione S-transferase mu 3): Cystic fibrosis (ORPHA:586, very rare)
- GTF2I (general transcription factor IIi): Williams syndrome (ORPHA:904, occasional)
- GTF2IRD1 (GTF2I repeat domain containing 1): Williams syndrome (ORPHA:904, occasional)
- GTF2IRD2 (GTF2I repeat domain containing 2): Williams syndrome (ORPHA:904, occasional)
- HFE (homeostatic iron regulator): Cystic fibrosis (ORPHA:586, very rare)
- HGD (homogentisate 1,2-dioxygenase): alkaptonuria (OMIM:203500, 16/58); Alkaptonuria (ORPHA:56, frequent)
- HLA-DRB1 (major histocompatibility complex, class II, DR beta 1): Sarcoidosis (ORPHA:797, occasional)
- HMOX1 (heme oxygenase 1): Cystic fibrosis (ORPHA:586, very rare)
- HNF1B (HNF1 homeobox B): renal cysts and diabetes syndrome (OMIM:137920); Medullary sponge kidney (ORPHA:1309, very frequent)
- HOXA13 (homeobox A13): hand-foot-genital syndrome (OMIM:140000, 2/2)
- HPRT1 (hypoxanthine phosphoribosyltransferase 1): Lesch-Nyhan syndrome (OMIM:300322); hypoxanthine guanine phosphoribosyltransferase partial deficiency (OMIM:300323)
- HSPG2 (heparan sulfate proteoglycan 2): Schwartz-Jampel syndrome (ORPHA:800, occasional)
- IFT140 (intraflagellar transport 140): polycystic kidney disease 9 (OMIM:621164, 2/11)
- IGF2 (insulin like growth factor 2): Beckwith-Wiedemann syndrome (OMIM:130650)
- KCNH1 (potassium voltage-gated channel subfamily H member 1): Zimmermann-Laband syndrome 1 (OMIM:135500, occasional)
- KCNN4 (potassium calcium-activated channel subfamily N member 4): Cystic fibrosis (ORPHA:586, very rare)
- KCNQ1 (potassium voltage-gated channel subfamily Q member 1): Beckwith-Wiedemann syndrome (OMIM:130650)
- KCNQ1OT1 (KCNQ1 opposite strand/antisense transcript 1): Beckwith-Wiedemann syndrome (OMIM:130650)
- KDM1A (lysine demethylase 1A): Cushing syndrome due to bilateral macronodular adrenocortical disease (ORPHA:189427, frequent)
- KRT17 (keratin 17): Sebocystomatosis (ORPHA:841, occasional)
- LIMK1 (LIM domain kinase 1): Williams syndrome (ORPHA:904, occasional)
- LRRC8C (leucine rich repeat containing 8 VRAC subunit C): telangiectasia, impaired intellectual development, microcephaly, metaphyseal dysplasia, eye abnormalities, and short stature (OMIM:621056, 1/2)
- MEN1 (menin 1): Multiple endocrine neoplasia type 1 (ORPHA:652, occasional)
- METTL27 (methyltransferase like 27): Williams syndrome (ORPHA:904, occasional)
- MGME1 (mitochondrial genome maintenance exonuclease 1): Progressive external ophthalmoplegia-myopathy-emaciation syndrome (ORPHA:352447, occasional)
- MIF (macrophage migration inhibitory factor): Cystic fibrosis (ORPHA:586, very rare)
- MOCOS (molybdenum cofactor sulfurase): xanthinuria type II (OMIM:603592, 1/5)
- MPV17 (mitochondrial inner membrane protein MPV17): mitochondrial DNA depletion syndrome 6 (hepatocerebral type) (OMIM:256810, 1/1)
- MYL9 (myosin light chain 9): megacystis-microcolon-intestinal hypoperistalsis syndrome 4 (OMIM:619365, 1/1)
- NCF1 (neutrophil cytosolic factor 1): Williams syndrome (ORPHA:904, occasional)
- NHERF1 (NHERF family PDZ scaffold protein 1): hypophosphatemic nephrolithiasis/osteoporosis 2 (OMIM:612287)
- NOD2 (nucleotide binding oligomerization domain containing 2): YAO SYNDROME (OMIM:617321)
- OCRL (OCRL inositol polyphosphate-5-phosphatase): Oculocerebrorenal syndrome of Lowe (ORPHA:534, occasional)
- OPLAH (5-oxoprolinase, ATP-hydrolysing): 5-oxoprolinase deficiency (ORPHA:33572, occasional)
- OXGR1 (oxoglutarate receptor 1): nephrolithiasis, calcium oxalate, 2, with or without nephrocalcinosis (OMIM:620374, 5/11)
- PAN2 (poly(A) specific ribonuclease subunit PAN2): developmental delay with variable cardiac and renal congenital anomalies and dysmorphic facies (OMIM:621384, 3/3)
- PAX2 (paired box 2): renal coloboma syndrome (OMIM:120330, occasional)
- PHEX (phosphate regulating endopeptidase X-linked): X-linked hypophosphatemia (ORPHA:89936, occasional)
- PIDD1 (p53-induced death domain protein 1): intellectual developmental disorder, autosomal recessive 75, with neuropsychiatric features and variant lissencephaly (OMIM:619827, 1/12)
- PLCD1 (phospholipase C delta 1): Leukonychia totalis (ORPHA:2387, very frequent)
- PLG (plasminogen): Hypoplasminogenemia (ORPHA:722, occasional); hypoplasminogenemia (OMIM:217090)
- PPM1B (protein phosphatase, Mg2+/Mn2+ dependent 1B): 2p21 microdeletion syndrome (ORPHA:163693, very frequent)
- PPP2R5C (protein phosphatase 2 regulatory subunit B'gamma): Houge-Janssens syndrome 4 (OMIM:621185, 1/1)
- PREPL (prolyl endopeptidase like): Hypotonia-cystinuria syndrome (ORPHA:163690, very frequent); 2p21 microdeletion syndrome (ORPHA:163693, very frequent)
- RFC2 (replication factor C subunit 2): Williams syndrome (ORPHA:904, occasional)
- RNU2-2 (RNA, U2 small nuclear 2): developmental and epileptic encephalopathy 119 (OMIM:621304, 1/1)
- ROR2 (ROR family WNT receptor 2): autosomal recessive Robinow syndrome (OMIM:268310, 1/2)
- SERPINA1 (serpin family A member 1): Cystic fibrosis (ORPHA:586, very rare)
- SERPINH1 (serpin family H member 1): osteogenesis imperfecta type 10 (OMIM:613848, 1/1)
- SETBP1 (SET binding protein 1): Schinzel-Giedion syndrome (ORPHA:798, very rare)
- SI (sucrase-isomaltase): congenital sucrase-isomaltase deficiency (OMIM:222900)
- SLC11A1 (solute carrier family 11 member 1): Cystic fibrosis (ORPHA:586, very rare)
- SLC1A1 (solute carrier family 1 member 1): dicarboxylic aminoaciduria (OMIM:222730, 1/2); Dicarboxylic aminoaciduria (ORPHA:2195, occasional)
- SLC26A1 (solute carrier family 26 member 1): hypersulfaturia (OMIM:620372, 1/1)
- SLC26A9 (solute carrier family 26 member 9): Cystic fibrosis (ORPHA:586, very rare)
- SLC2A9 (solute carrier family 2 member 9): hypouricemia, renal, 2 (OMIM:612076, occasional)
- SLC34A1 (solute carrier family 34 member 1): hypophosphatemic nephrolithiasis/osteoporosis 1 (OMIM:612286); Hereditary hypophosphatemic rickets with hypercalciuria (ORPHA:157215, frequent)
- SLC34A3 (solute carrier family 34 member 3): Hereditary hypophosphatemic rickets with hypercalciuria (ORPHA:157215, frequent)
- SLC37A4 (solute carrier family 37 member 4): glycogen storage disease Ib (OMIM:232220); Glycogen storage disease due to glucose-6-phosphatase deficiency type Ib (ORPHA:79259, occasional)
- SLC3A1 (solute carrier family 3 member 1): cystinuria (OMIM:220100); Hypotonia-cystinuria syndrome (ORPHA:163690, very frequent); 2p21 microdeletion syndrome (ORPHA:163693, very frequent)
- SLC4A1 (solute carrier family 4 member 1 (Diego blood group)): autosomal dominant distal renal tubular acidosis (OMIM:179800, 10/18)
- SLC5A1 (solute carrier family 5 member 1): Glucose-galactose malabsorption (ORPHA:35710, occasional)
- SLC6A14 (solute carrier family 6 member 14): Cystic fibrosis (ORPHA:586, very rare)
- SLC7A9 (solute carrier family 7 member 9): cystinuria (OMIM:220100)
- SLC9A3 (solute carrier family 9 member A3): Cystic fibrosis (ORPHA:586, very rare)
- SPRED1 (sprouty related EVH1 domain containing 1): Legius syndrome (ORPHA:137605, very rare)
- STX1A (syntaxin 1A): Williams syndrome (ORPHA:904, occasional); Cystic fibrosis (ORPHA:586, very rare)
- TBL2 (transducin beta like 2): Williams syndrome (ORPHA:904, occasional)
- TGFB1 (transforming growth factor beta 1): Cystic fibrosis (ORPHA:586, very rare)
- TMEM270 (transmembrane protein 270): Williams syndrome (ORPHA:904, occasional)
- USP8 (ubiquitin specific peptidase 8): ACTH-secreting pituitary adenoma (OMIM:219090)
- VDR (vitamin D receptor): Hypocalcemic vitamin D-resistant rickets (ORPHA:93160, frequent)
- VPS37D (VPS37D subunit of ESCRT-I): Williams syndrome (ORPHA:904, occasional)
- ZFX (zinc finger protein X-linked): intellectual developmental disorder, X-linked, syndromic 37 (OMIM:301118, 1/17)

Genes in whose patients this phenotype was looked for and not seen (1):
- KL (klotho): tumoral calcinosis, hyperphosphatemic, familial, 3 (OMIM:617994, 0/1)

Further genes annotated to more specific terms (18):
- SLC36A2 (solute carrier family 36 member 2)
- SLC34A2 (solute carrier family 34 member 2)
- GANAB (glucosidase II alpha subunit)
- PRPS1 (phosphoribosyl pyrophosphate synthetase 1)
- SLC22A12 (solute carrier family 22 member 12)
- MOCS1 (molybdenum cofactor synthesis 1)
- MOCS2 (molybdenum cofactor synthesis 2)
- XDH (xanthine dehydrogenase)
- ALG5 (ALG5 dolichyl-phosphate beta-glucosyltransferase)
- PKD2 (polycystin 2, transient receptor potential cation channel)
- BICC1 (BicC family RNA binding protein 1)
- PKD1 (polycystin 1, transient receptor potential channel interacting)
- DNAJB11 (DnaJ heat shock protein family (Hsp40) member B11)
- TBC1D7 (TBC1 domain family member 7)
- ALG9 (ALG9 alpha-1,2-mannosyltransferase)
- ADCY10 (adenylate cyclase 10)
- HOGA1 (4-hydroxy-2-oxoglutarate aldolase 1)
- NEK8 (NIMA related kinase 8)

Identifier: HP:0000787
Synonyms: Kidney stones; Nephrolithiasis; Renal calculi; Renal stones
Parent terms: is a Abnormal renal morphology
Child terms with annotated genes: Uric acid nephrolithiasis (14); Xanthine nephrolithiasis (3); Calcium nephrolithiasis (19); Cystine nephrolithiasis (1)
